Organism: Homo sapiens
Source: Gene Ontology annotations
Aspect: biological process
Evidence codes: IBA biological aspect of ancestor; IC inferred by curator; IEA electronic annotation; IGI genetic interaction; IMP mutant phenotype; ISS sequence or structural similarity

Genes annotated directly (9):
- ALS2 (alsin Rho guanine nucleotide exchange factor ALS2): involved in, IC PMID:16049005
- GRB2 (growth factor receptor bound protein 2): involved in, IC PMID:16475793
- LARGE1 (LARGE xylosyl- and glucuronyltransferase 1): involved in, IC PMID:16475793
- PIK3CB (phosphatidylinositol-4,5-bisphosphate 3-kinase catalytic subunit beta): involved in, IGI with PIK3CD (part of sphingosine-1-phosphate receptor signaling pathway; occurs in endothelial cell of umbilical vein; has input RAC1) PMID:18558630; IEA
- PIK3CG (phosphatidylinositol-4,5-bisphosphate 3-kinase catalytic subunit gamma): involved in, IMP (part of sphingosine-1-phosphate receptor signaling pathway; has input RAC1; occurs in endothelial cell of umbilical vein) PMID:18558630; IEA
- SNTA1 (syntrophin alpha 1): involved in, IC PMID:16475793
- SOS1 (SOS Ras/Rac guanine nucleotide exchange factor 1): involved in, IC PMID:16475793
- TEK (TEK receptor tyrosine kinase): involved in, IMP PMID:12816861
- TNS3 (tensin 3): involved in, IBA

Genes annotated directly: involved in, IEA (7):
- CRK (CRK proto-oncogene, adaptor protein)
- CRKL (CRK like proto-oncogene, adaptor protein)
- DOK7 (docking protein 7)
- FNTA (farnesyltransferase, CAAX box, subunit alpha)
- LRP4 (LDL receptor related protein 4)
- MUSK (muscle associated receptor tyrosine kinase)
- WNT5A (Wnt family member 5A)

Genes annotated directly: involved in, ISS (4):
- AUTS2 (activator of transcription and developmental regulator AUTS2)
- CCL19 (C-C motif chemokine ligand 19)
- CDKL5 (cyclin dependent kinase like 5)
- RTN4 (reticulon 4)

Genes annotated directly: involved in, ISS; IEA (5):
CCR7, DAG1, LAMA1, RASGRF1, SRC

GO term: positive regulation of Rac protein signal transduction
Any process that activates or increases the frequency, rate or extent of Rac protein signal transduction.
Identifier: GO:0035022
Synonyms: up regulation of Rac protein signal transduction; up-regulation of Rac protein signal transduction; upregulation of Rac protein signal transduction
Parent terms: is a regulation of Rac protein signal transduction; is a positive regulation of small GTPase mediated signal transduction
Regulates: positively regulates Rac protein signal transduction
